containing
Homo sapiens, Harmonizome dataset GeneRIF Biological Term Annotations

Set type: biological term
Association: gene-biological term associations from literature-supported statements describing functions of genes
Measurement: association by literature curation

Genes (1049):
A4GALT, ABCA1, ABCB1, ABCB11, ABCC1, ACBD3, ACE, ACHE, ACP5, ACTA1, ACTL6B, ACTN4, ADAM12, ADAR, ADCYAP1, ADRB1, AFF3, AFP, AGAP3, AGER, AGO2, AGO3, AGT, AKT1, ALAS1,
ALK, ALPL, AMELX, AMELY, AMOT, AMY1A, ANKRD6, ANLN, ANO1, ANXA1, APBB1IP, APC, APEX1, APH1A, APH1B, APLF, APOA1, APOB, APOBEC3G, APOC2, APOD, APOE, APOL1, APOM, APOO,
APP, AR, ARF1, ARHGEF7, ARHGEF9, ARID1A, ARMC8, ARMCX1, ARNT, ARSA, ASAH2, ASPSCR1, ATF1, ATG13, ATP11B, ATP6V1G3, ATP7A, ATPAF1, ATR, ATXN1, ATXN3, AUH, AURKB, AXIN1, AZI2,
B2M, BABAM1, BAG1, BAG6, BAIAP2, BAZ1B, BCAM, BCAR1, BCL11A, BCR, BEAN1, BECN1, BGLAP, BHLHE41, BIRC5, BLM, BMP1, BMP2, BRAF, BRCA1, BRCA2, BRD4, BRSK1, BRSK2, BTNL2,
BTRC, BUB3, C1QBP, C4B, CAB39, CABYR, CALR, CAMK2A, CAPN1, CAPS, CASC15, CASC3, CASP1, CASP3, CASP4, CASP9, CATSPER3, CAV1, CBL, CBX5, CCDC6, CCK, CCL2, CCL21, CCL5,
CCM2, CCN1, CCNA2, CCNK, CCNT1, CCR5, CD24, CD247, CD276, CD300A, CD300LF, CD34, CD40LG, CD44, CD46, CD55, CD63, CD93, CDC37, CDC42, CDCP1, CDK6, CDK9, CDKN1A, CDKN1B,
CDKN2A, CDO1, CEBPA, CEBPB, CEBPD, CELF1, CENPA, CEP112, CERT1, CFTR, CHCHD7, CHGA, CHORDC1, CHRM1, CHRNA4, CHRNA7, CHRNB2, CHRNB4, CHST14, CLPTM1L, CNKSR1, COL16A1, COL27A1, COL3A1, COL4A5,
COL6A3, COMMD1, COMT, COP1, COPS2, CP, CPB2, CPEB1, CR2, CREB1, CREBBP, CRIPTO, CRK, CRLF2, CRP, CRY2, CRYAA, CRYAB, CSF2, CSMD3, CSN3, CSTB, CSTF2T, CTBP1, CTHRC1,
CTNNB1, CTSL, CTTN, CUL4A, CUL7, CXADR, CXCL12, CXCR4, CYBB, CYFIP1, CYFIP2, CYP17A1, CYP19A1, CYP1A1, CYP1A2, CYP21A2, CYP3A4, CYTH2, DACH1, DAPK1, DCHS2, DCLRE1B, DCP1A, DCP2, DDB1,
DDI2, DDR1, DDX17, DDX6, DEK, DENND1B, DET1, DGCR8, DHRS4, DHRS7, DHX32, DICER1, DIO3, DISC1, DKC1, DMKN, DNM1, DNMT3A, DNMT3B, DOCK1, DRD1, DRD2, DRD3, DRD4, DROSHA,
DSG1, DSG3, DTNBP1, DUSP23, DUSP3, EDNRA, EDNRB, EGFR, EGR1, EHD1, EHD3, EIF2AK2, EIF3A, EIF4A3, EIF4G2, ELANE, ELAVL1, ELK1, ELN, ELSPBP1, EMD, ENAH, ENG, ENOX2, EP300,
EPAS1, EPCAM, EPS8, ERBB2, ERBB4, ERCC1, ERCC3, ESR1, ESR2, ETV6, EXOSC10, EZH2, EZR, F13A1, F2, F3, F5, F7, F8, FABP4, FADS1, FADS2, FAIM2, FANCD2, FANCG,
FASLG, FBN1, FBXW11, FBXW4, FCGR2A, FCGR3A, FCGR3B, FERMT3, FEV, FFAR2, FGA, FGF2, FGFR1, FGG, FHOD1, FLII, FLNA, FLOT1, FLT1, FLYWCH1, FMR1, FN1, FOLH1, FOLR2, FOXC1,
FOXE1, FOXP3, FRA6E, FRMD4A, FRMD7, FRMPD1, FRS2, FTMT, FUBP1, FUS, FYN, G6PC2, G6PD, GABARAP, GABBR1, GABPA, GABPB1, GABRA1, GABRA2, GABRG1, GABRG2, GADD45B, GALNT1, GATA1, GATA3,
GATA4, GBA1, GCLC, GDF15, GDF9, GEMIN6, GEMIN7, GEMIN8, GGA1, GHITM, GHRL, GIT1, GJA1, GLA, GLRA1, GNAI2, GOLGA2, GP1BA, GPC5, GPHN, GPSM1, GRB14, GRIA1, GRIA2, GRIA3,
GRIA4, GRIN1, GRIN2B, GRINA, GRN, GRSF1, GSPT1, GSPT2, GSTZ1, GTF2F1, GTF2IRD1, GUCY2D, H1-1, H1-2, H1-3, H1-5, H2AX, H2AZ1, H2BC1, H3-3A, HAVCR1, HBB, HBG1, HCHOLA4, HCN2,
HDAC1, HDAC2, HEXIM1, HGS, HIC1, HIC2, HIF1A, HINT1, HLA-A, HLA-B, HLA-DPB1, HLA-DQB1, HLA-DRA, HLA-DRB1, HMBOX1, HMG20B, HMGA2, HMGB1, HMGN3, HNF1A, HNF4A, HNRNPD, HNRNPK, HNRNPL, HP,
HPS1, HRAS, HSD11B1, HSD17B7, HSP90AA1, HSPA4, HSPA5, HSPA8, HSPG2, HTR1A, HTR1B, HTR2A, HTR2C, HTRA2, HTT, IAPP, ICAM1, IDH1, IFIH1, IFN1@, IFNA1, IFNA2, IFNB1, IFNG, IFNW1,
IGF1, IL10, IL12A, IL12B, IL13, IL15, IL1A, IL1B, IL1R1, IL2, IL23A, IL2RA, IL4, IL6, ILDR1, IPCEF1, IQGAP1, ITGA5, ITGAV, ITGAX, ITGB1, ITGB2, ITGB3, JAG1, JAK1,
JAK2, JARID2, JMJD1C, JOSD1, JUN, JUND, KANK2, KAT2A, KAT2B, KBTBD13, KBTBD3, KCNH2, KCTD7, KDM3A, KDM3B, KDR, KEAP1, KHDRBS1, KIAA0586, KIF5B, KIN, KIR2DS3, KIT, KLHL12, KLK1,
KLK3, KMT2A, KNG1, KPNA1, KPNA2, KRAS, L2HGDH, LAMA4, LAMA5, LAMC1, LAMC2, LAMC3, LARP1, LARS1, LAX1, LCK, LDB1, LDB3, LDLR, LDLRAP1, LEPQTL1, LGALS1, LGALS3, LGALS9, LGI1,
LINGO1, LIPE, LMNA, LMO2, LNX1, LRIG1, LRRC32, LRRK2, LTF, LYPD6, MAGEA3, MAGOH, MAML1, MAN2A1, MANF, MAP1B, MAP1LC3A, MAP2K7, MAP3K7, MAPT, MBD2, MBNL1, MCCC1, MCCC2, MCOLN1,
MCTS1, MDGA1, MDGA2, MDM2, MDS2, MECP2, MED26, MGMT, MIB1, MICU1, MID1, MINDY3, MIR1246, MIR125B1, MIR148B, MIR204, MIR210, MIR31, MIR3148, MIR365A, MIR485, MIR584, MLLT3, MMP1, MMP10,
MMP14, MMP2, MPG, MRC1, MRTFA, MSH2, MSH3, MSH6, MSI1, MST1, MTERF1, MTHFD1L, MTOR, MUC1, MUC16, MYC, MYD88, MYH10, MYH9, MYL3, MYO1C, MYO5A, NABP2, NANOG, NCF1C,
NCF2, NCF4, NCOA3, NDE1, NEDD4, NEIL1, NFIB, NFKB1, NFYA, NHLRC1, NIP7, NIPBL, NLRC4, NLRP10, NLRP3, NOD1, NOD2, NONO, NOS1, NOS1AP, NOS2, NOS3, NOTCH1, NPC1, NPM1,
NPPB, NPSR1, NPY, NPY1R, NR1H2, NR1H3, NR1I2, NR2C1, NR2C2, NR3C1, NR4A2, NR5A1, NRG4, NSD2, NUCLEOLIN, NUFIP2, NUMA1, NUP153, NUP88, OBSCN, OBSL1, OLR1, OPRD1, OPRM1, OR7D4,
P2RX1, P2RX2, P2RX7, PABPN1, PARP1, PAX2, PAX3, PBK, PCBD2, PCBP2, PCCA, PCNA, PCOLCE, PCSK9, PDCD1, PDCD6IP, PDE2A, PDGFC, PDPK1, PDPN, PDYN, PDZD2, PDZK1, PEX5, PEX7,
PGK1, PGR, PHF3, PHLPP1, PI4KB, PIK3C3, PIK3CA, PIK3CG, PIK3R1, PIK3R3, PIK3R4, PIKFYVE, PIM3, PIN1, PIP5K1A, PKD1, PKHD1, PLA2G4A, PLAUR, PLCG1, PLEKHF1, PLEKHM1, PLG, PLIN2, PLXNB2,
PML, PMP22, PNKP, POLB, POLH, POLK, POLL, POLR2G, POU2F1, POU2F3, POU5F1, PPARA, PPARD, PPARG, PPARGC1A, PPP1R12C, PPP2CA, PPP4C, PPP4R2, PPP4R3B, PPP4R4, PRAME, PRDX1, PRDX2, PRG4,
PRKAA1, PRKAB1, PRKAG1, PRKCA, PRKCB, PRKCD, PRKCE, PRKCG, PRKCZ, PRKD2, PRKRA, PRL, PRLR, PRMT1, PRMT5, PRNP, PROC, PROCR, PSEN1, PSMD4, PTCH1, PTCHD4, PTGS2, PTH, PTK2,
PTK2B, PTPA, PTPRC, PUM1, PVALB, PYCARD, PYGM, QPCT, RAB11A, RAB4A, RAB5A, RAB7A, RAB8A, RAC1, RAD17, RAD21, RAD23B, RAD51B, RAD51C, RAD54B, RAD54L2, RAF1, RALBP1, RANBP2, RAP1A,
RARA, RARB, RARG, RASGRP1, RB1, RB1CC1, RBBP8, RBL1, RBM8A, RBPJ, RBX1, RCC2, RDH10, RECQL4, REN, RET, RFC1, RHOA, RHOT1, RIGI, RING1, RNASEL, RND3, RNF112, RNF146,
RNF168, RNF2, RNF20, RNU4ATAC, RO60, ROCK2, ROS1, RPGR, RPS6, RRM1, RS1, RSAD2, RUNX1, RUNX2, RUSC2, RXFP1, RYR2, SAA1, SALL2, SBDS, SCN10A, SCN1A, SEC23A, SEC24C, SECISBP2,
SELL, SENP6, SERPINE1, SERPINE2, SERPINH1, SESN1, SESN2, SFTPA1, SFTPC, SFTPD, SGTA, SH3BP1, SHANK3, SHBG, SHH, SIGLEC5, SIGLEC7, SIGLEC9, SIN3B, SKIL, SLC12A3, SLC15A1, SLC19A1, SLC25A13, SLC5A1,
SLC5A2, SLC8A1, SLC8A2, SLC8A3, SLC9B1, SMARCA2, SMARCA4, SMC1A, SMC3, SMN1, SMOC1, SMURF1, SMYD2, SNAP25, SNCA, SNCAIP, SNCB, SNRNP200, SNRNP70, SNRPA, SNX1, SNX3, SNX9, SOD1, SOD2,
SORBS1, SOX2, SP1, SPANXB1, SPATS2L, SPG7, SPINT2, SPIRE1, SPOP, SPTB, SQSTM1, SRA1, SRCAP, SREBF1, SRSF7, SSB, SSPN, STAG3, STAR, STARD10, STAU2, STK11, STK4, STRADA, STRAP,
STS, STT3A, STT3B, STUB1, SULF1, SULT1E1, SYNE1, SYNJ1, TAC1, TACSTD2, TAL1, TAMALIN, TAP2, TARDBP, TAX1BP3, TBCC, TBCEL, TCF7, TDG, TENT2, TERT, TET1, TF, TFPI, TGFB1,
TGFBR1, TGOLN2, THBS1, THSD7A, TIA1, TICAM1, TIE1, TIMP1, TJP1, TJP2, TLE3, TLR10, TLR2, TLR3, TLR7, TLR9, TM7SF2, TMBIM1, TMBIM4, TMBIM6, TMEFF2, TMPO, TMPRSS15, TNC, TNF,
TNFAIP3, TNFSF11, TNK2, TNNI3, TNRC6A, TNRC6B, TOP1, TOP1MT, TOR1B, TOX3, TP53, TP53AIP1, TP63, TPP1, TPR, TRAF2, TRAF6, TRAK1, TRIM28, TRIM3, TRIM33, TRIM5, TRPC1, TRPC6, TSHR,
TSPAN18, TSPY1, TSSK3, TTC5, TTN, TTR, TWIST1, TWNK, TXLNA, TXNDC5, TXNRD1, TYK2, TYMP, UBASH3A, UGT1A1, UGT1A6, UGT1A7, UGT2B15, UIMC1, ULK1, UNG, UPF3A, UPF3B, USF1, USF2,
USP12, USP46, UVRAG, VAMP7, VASP, VCAM1, VCAN, VCP, VEGFA, VIM, VIP, VPS29, VSNL1, VTI1A, VTN, WASH6P, WASHC1, WASHC2C, WDFY2, WDR48, WFS1, WNT5A, WRN, WTIP, WWOX,
WWP1, XAF1, XBP1, XIAP, XPA, XPC, XPO1, XRCC3, XRCC5, XRCC6, YAP1, YARS1, YWHAZ, YY1, ZAP70, ZAR1L, ZBTB14, ZBTB16, ZFYVE19, ZMYND8, ZNF350, ZNF510, ZNF593, ZNF782
